Organism: Homo sapiens
Source: Harmonizome dataset DisGeNET Gene-Disease Associations
Set type: disease
Association: gene-disease associations curated from genetic association studies
Measurement: genetic association by data aggregation from genome-wide association and other genetic association studies

Genes (19):
- COL2A1 (collagen type II alpha 1 chain)
- NKX2-2 (NK2 homeobox 2)
- IL1A (interleukin 1 alpha)
- H3-3B (H3.3 histone B)
- NCOA2 (nuclear receptor coactivator 2)
- HEY1 (hes related family bHLH transcription factor with YRPW motif 1)
- FLII (FLII actin remodeling protein)
- CD99 (CD99 molecule (Xg blood group))
- FLI1 (Fli-1 proto-oncogene, ETS transcription factor)
- IHH (Indian hedgehog signaling molecule)
- MYC (MYC proto-oncogene, bHLH transcription factor)
- PDGFRA (platelet derived growth factor receptor alpha)
- IRF2BP2 (interferon regulatory factor 2 binding protein 2)
- TP53 (tumor protein p53)
- SOX9 (SRY-box transcription factor 9)
- BCL2 (BCL2 apoptosis regulator)
- MKI67 (marker of proliferation Ki-67)
- CDX1 (caudal type homeobox 1)
- H3-3A (H3.3 histone A)

Gene set: Mesenchymal Chondrosarcoma
Link: https://www.disgenet.org/browser/0/1/0/C0206637
